microRNA set: GO0071276 cellular response to cadmium ion
Species: Rattus norvegicus
Database: miEAA, miRWalk GO mature

microRNAs (5):
rno-let-7a-5p, rno-let-7e-5p, rno-miR-494-3p, rno-let-7d-5p, rno-let-7e
